PMC9730246-Table 2.xlsx-Hub genes-LPS Val Up
Homo sapiens, Enrichr library Rummagene signatures

Study: PMC9730246
Set type: gene sets mined from supplementary tables of open-access papers
Resource: https://rummagene.com/

Labelled up (33):
ANXA2, ANXA2P2, ANXA5, ATP5F1A, ATP5PB, CANX, CASP3, CD40, CD44, CD63, CD68, CD86, FN1, FOS, HSP90AA1, HSP90AA4P, HSP90B1, HSP90B2P, HSPA5, HSPA8, HSPA9, ICAM1, IL10, ITGB1, JAK2,
MYD88, PDIA3, PECAM1, PLEK, PSMA3, RAB7A, RIGI, TLR4
